Relations of Homo sapiens GFOD2 in curated interaction databases, through Pathway Commons

GFOD2 interacts with BEGAIN (IntAct) [PMID 25416956]; DPP4 (BioGRID) [PMID 34709727]; GFOD1 (IntAct/BioGRID) [PMID 26186194, 28514442, 33961781]; IFITM1 (BioGRID) [PMID 34709727]; NKIRAS2 (IntAct/BioGRID) [PMID 28514442, 33961781]; RHOQ (BioGRID) [PMID 31871319]; TRIM25 (BioGRID) [PMID 29117863]; TXLNA (IntAct/BioGRID) [PMID 28514442].